Organism: Saccharomyces cerevisiae S288C
Source: Gene Ontology annotations
Aspect: biological process
Evidence codes: IBA biological aspect of ancestor; IDA direct assay; IEA electronic annotation; IGI genetic interaction; IMP mutant phenotype; IPI physical interaction

Genes annotated directly (34):
- ATG11 (autophagy protein ATG11): involved in, IMP PMID:11309418; IBA
- ATG14 (Atg14p): involved in, IMP PMID:21121900
- ATG15 (triglyceride lipase ATG15): involved in, IMP PMID:31332264
- ATG17 (protein kinase regulatory subunit ATG17): involved in, IMP PMID:15901835; IBA
- ATG18 (phosphoinositide binding protein ATG18): involved in, IMP PMID:11739783; IBA
- ATG2 (Atg2p): involved in, IDA PMID:11382760; IMP PMID:11382760; IBA
- ATG21 (Atg21p): involved in, IBA
- ATG27 (Atg27p): involved in, IMP PMID:17135291; IBA
- ATG36 (Atg36p): involved in, IPI with PEX13 (occurs in peroxisome) PMID:22643220
- BCK1 (mitogen-activated protein kinase kinase kinase BCK1): involved in, IMP PMID:20385774
- COG2 (Golgi transport complex subunit COG2): involved in, IMP PMID:20065092
- COG3 (Golgi transport complex subunit COG3): involved in, IMP PMID:20065092
- COG4 (Golgi transport complex subunit COG4): involved in, IMP PMID:20065092
- HRR25 (serine/threonine protein kinase HRR25): involved in, IMP PMID:25287303
- HSV2 (phosphatidylinositol-3,5-bisphosphate binding protein HSV2): involved in, IBA
- MID2 (Mid2p): involved in, IMP PMID:20385774
- MKK1 (mitogen-activated protein kinase kinase MKK1): involved in, IGI with MKK2 PMID:20385774; IEA
- MKK2 (putative mitogen-activated protein kinase kinase MKK2): involved in, IGI with MKK1 PMID:20385774; IEA
- MYO2 (myosin 2): involved in, IMP PMID:41540112
- PEP1 (type I sorting receptor): involved in, IMP PMID:31332264
- PEP4 (proteinase A): involved in, IMP PMID:31332264
- PHO81 (Pho81p): acts upstream of or within, IMP (part of cellular response to phosphate starvation) PMID:38316984
- PKC1 (protein kinase C): involved in, IMP PMID:20385774
- PRB1 (proteinase B): involved in, IMP PMID:31332264
- SLG1 (Slg1p): involved in, IMP PMID:20385774
- SLT2 (mitogen-activated serine/threonine-protein kinase SLT2): involved in, IMP PMID:20385774
- TRS85 (Trs85p): involved in, IMP PMID:16079147; IMP PMID:16874038
- VAC8 (protein anchor VAC8): involved in, IDA PMID:31262095
- VMA2 (H(+)-transporting V1 sector ATPase subunit B): involved in, IMP PMID:31332264
- VPS13 (membrane morphogenesis protein VPS13): involved in, IMP PMID:37151407
- VPS15 (ubiquitin-binding serine/threonine protein kinase VPS15): involved in, IMP PMID:21121900; IBA
- VPS30 (beclin 1): involved in, IMP PMID:21121900
- VPS34 (phosphatidylinositol 3-kinase VPS34): involved in, IMP PMID:21121900; IBA
- WSC3 (Wsc3p): involved in, IMP PMID:20385774

GO term: pexophagy
The selective autophagy process in which a peroxisome is degraded by macroautophagy.
Identifier: GO:0000425
Synonyms: macropexophagy
Parent terms: is a macroautophagy; is a autophagy of peroxisome
